Relations of Homo sapiens CCBE1 in MSigDB transcription factor motif sets, through Pathway Commons

CCBE1 has its expression controlled by ESRRA.